BCL2L10 (Homo sapiens): relations recorded in curated interaction databases

BCL2L10 interacts with AHCYL1 (IntAct) [PMID 27995898]; APAF1 (BioGRID/HPRD) [PMID 9829980, 9878060]; BAD (HPRD) [PMID 11278245]; BAK1 (BioGRID/HPRD) [PMID 9878060]; BAX (IntAct/BioGRID/HPRD) [PMID 11278245, 23235460, 33961781]; BCL2 (BioGRID/HPRD) [PMID 9878060, 11278245]; BCL2L1 (BioGRID/HPRD) [PMID 9878060, 11278245]; BCL2L11 (IntAct/BioGRID) [PMID 23235460, 32296183, 33961781]; BECN1 (BioGRID) [PMID 22498477]; BIK (IntAct/BioGRID) [PMID 9878060, 23235460, 32296183]; BMF (IntAct/BioGRID) [PMID 32296183]; CASP8 (IntAct/BioGRID) [PMID 25640309]; CASP9 (BioGRID/HPRD) [PMID 9878060]; EID2 (BioGRID) [PMID 33961781]; ITPR1 (IntAct) [PMID 27995898]; ITPR2 (IntAct) [PMID 27995898]; ITPR3 (IntAct) [PMID 27995898]; MGST2 (IntAct/BioGRID) [PMID 32296183]; NR4A1 (IntAct/BioGRID/HPRD) [PMID 18835031]; SAMD4B (IntAct/BioGRID) [PMID 32296183]; TMEM200A (IntAct/BioGRID) [PMID 32296183]; UBQLN1 (BioGRID) [PMID 22233804, 28075048]; UBQLN4 (BioGRID) [PMID 34245648].